Gene list: Cholestasis (part 2 of 2)
Species: Homo sapiens
Database: Harmonizome dataset CTD Gene-Disease Associations
Link: http://ctdbase.org/detail.go?type=disease&acc=MESH:D002779
Set type: disease
Association: gene-disease associations by manual literature curation
Measurement: association by literature curation

Genes, continued:
OPA1, LRP4, MATN2, NHERF2, PIK3C2A, LRIG1, FXYD1, LGR5, TUBB4B, PTER, PTPRJ, AGL, AZIN1, TRIM2, NT5DC2, MRAS, FSTL1, CHAF1A, RRAS2, RBPMS, RPS27L, IL13, ITGB4, FHL1, UPP1,
BRCA2, THRB, CGN, TXNDC16, CDC45, TRAFD1, NRAP, IRF1, CDC37L1, RBMS3, STYX, PNLIPRP1, AVPR1B, NBN, WFDC2, ENDOG, COL12A1, STAT2, ITGB3, CAMK2G, MPZL1, PSMA3, ACSM3, LPP, ANK1,
PRDM2, MPZ, CHRNE, DPP3, EGR3, PDE5A, ALCAM, HADHA, ACSL4, ASB7, HMGXB4, TMIE, THSD7A, DCXR, CEL, TP53INP1, GNRHR, FOXQ1, GBE1, EIF4A2, GLA, HPSE, BGN, NEK2, C1QB,
CLMN, SLC25A33, CKAP4, CTBP2, ARHGEF2, CENPN, AMD1, HGD, CCN4, TUFM, ACOT4, TRIM63, AASS, NAPEPLD, BLOC1S6, TMEFF1, KLF1, ICMT, ARHGAP45, AMFR, ANGPTL6, NRG4, PXK, PLS1, SDAD1,
ZNF207, PPM1K, SOCS6, SYP, POU5F1, PTX3, AKAP12, SLC9A1, LOXL2, AXIN2, EIF4A1, PLA2G7, SLC31A1, MGST3, TLDC2, PROM1, UGT2B7, LAMB2, CRABP1, PPP1R14A, BDH2, LGR4, GTPBP2, PSD3, STXBP1,
PCP4L1, MB, ROCK2, TMSB4X, SLC34A2, SLC25A25, CAMK4, COL2A1, ATP1A1, CSTB, ABI2, GALNS, CDYL, CEBPZ, DVL2, NTNG1, SH3GL3, STEAP2, SLCO4C1, SLC25A45, PRMT7, SLC16A11, HABP2, CENPS, ORC6,
CABYR, TMEM47, SCGB1D2, ACSF3, LIN37, DNAJC8, RNF183, YWHAB, ITGB6, DNAJB6, ADCYAP1, PSMC2, PRMT1, IFITM1, ESPL1, ZBTB16, GINS2, DAG1, SLK, TYMP, PIR, CSTA, CPD, DDAH2, OGN,
SMOC2, AKAP1, RAB4A, RHOBTB1, S1PR3, HEBP2, C6, RGS5, CTSK, KIFC1, GLO1, AK2, SLC7A2, SFN, PON2, ACP5, MDK, GRIN1, GABRA1, RUNX2, TSHB, POLR1H, GNG4, NFX1, TLK2,
SAMM50, DCUN1D4, SNX9, PLIN5, GINS3, FMO4, HEYL, AK5, TGIF2, MLXIPL, KNTC1, RANGAP1, COX6A1, KRAS, NTSR1, CSTF3, DBT, CENPU, NUDT4, PDLIM2, ARHGEF3, COX6B1, ARF4, NGEF, RAB3D,
CDC25C, SLC12A2, MSH6, GAD1, MTUS1, TST, CAPG, NQO2, P4HA1, ADK, ELF3, PENK, MED11, ENPP4, RRM1, AQP9, CBR3, TCF4, HDC, IFIT1, FKBP1B, DHX9, TANK, KCTD12, TMED2,
WDHD1, B4GALT1, PPP1R3B, RARRES2, NDUFA7, NUDT1, PRKCI, SLC41A2, PROX1, PHIP, LAMP2, TBXAS1, MYO1B, COQ8A, ASF1B, RBBP4, EEF2K, PLCD4, NTN4, MRPL13, ITM2C, AP3M1, CLK3, GPBAR1, EBI3,
ECHDC2, ECHDC3, ZMPSTE24, EPCAM, PYCARD, HSPB8, TTI1, CPLANE2, SLC60A2, FAT1, PROCR, TRADD, ST6GAL1, EEF1G, PDZK1, NINJ1, PAICS, CLDN3, ILF3, ACBD3, DDX21, SLC16A7, P4HA2, NRTN, TOPBP1,
SPC24, RELB, FTL, ARG2, ADRB1, MAP2, TIPARP, PHACTR2, ABCB9, MRPL18, BUB3, PAWR, MAMDC2, XPC, ARPC4, WARS1, NUF2, SYTL2, SNAI2, RAMP3, KYNU, MAGED1, MID1, ACTG2, EFNA5,
SRSF7, CERT1, PGF, POLD3, PHLDB2, WBP2, TMEM68, TMEM108, MTHFSD, SS18L2, UGGT1, WWC3, GGNBP2, RALGPS1, DNASE2B, ALG3, MRPL11, PHF7, LRRFIP2, THUMPD1, NCOA4, C1QBP, COX6A2, TFAP2C, GLB1,
UBE2D3, PRKAB1, SPRY4, FGL1, SYNJ2, CLIP1, RPS8, ELOVL3, CD83, PAM, NCOA3, HPX, SULF2, PRKG1, DHRS4, CYP27B1, TRPC6, PTPRF, MMP7, CYFIP2, EFHD1, TSKU, NOG, SLC19A2, CRELD2,
ATP2A1, KLKB1, TJP2, CCT6A, GULOP, UGP2, NPR1, PCOLCE, RSRP1, BLNK, IQGAP1, PELI1, EFNB1, TMCC1, GNG2, RDH10, GTPBP4, ACIN1, SNRPA1, PCBP1, ITPK1, SAA4, JADE1, SMOX, GNAI2,
SAA1, ZFP36, EEF2, GPX4, CCK, ADRB3, APOC4, TMEM64, REEP4, SYTL4, NUDT18, ECEL1, ADCK2, MEGF9, KHDRBS3, NDRG3, EBP, SPIN2B, MUCL1, LCK, SERPINF1, PSMC5, TUBB2A, S100P, CLUL1,
HERC5, FUNDC2, CACFD1, GTSF1, INMT, PFN2, RGCC, UBE2L6, FRZB, MMUT, SULT1C2, PLPP1, LTBP1, ALDH9A1, ERBB3, IER3, GRIN2B, PDSS1, HLA-A, NUDC, PPIH, ARL3, CYP2C18, DAPK2, PKD1,
CMTM6, REEP3, RNF145, SBK1, CEP57, RUVBL2, IGF2BP3, EPC1, SUV39H1, SLC25A15, SLC45A3, APOBEC1, HEBP1, PIP5K1B, FZR1, IL11, BMAL1, COL5A1, MAP2K4, INHBB, NFIA, CDC34, EMP2, HDAC3, RARRES1,
PLAAT3, SGO1, PPBP, ABCC9, CLDN2, CCS, HSDL2, BHMT, IL33R, CASP4, ZFP36L1, TPX2, SLC38A3, NIT1, SERPINA5, EWSR1, DGKA, NOVA1, CHTF18, PCOLCE2, MYCBP, RRAGD, OPLAH, SOCS5, SYT12,
COL13A1, STX1A, MFSD11, FBXL3, HSPB9, H3C8, CD8B, ANKH, PLEKHM1, ABI3BP, FAM89A, OSBPL5, MAPRE2, STAM, CRLF3, STAC3, VGLL4, SEC61A1, PSMB6, UNC5B, TUBA1B, RASGRP1, PINK1, HDAC5, TFAP2A,
EIF3A, LGALS8, COL8A1, FDX1, MTHFD1, SYK, GDF10, CAPRIN1, H1-2, MXD1, NCAM1, NEDD4L, BMP6, SERPINE2, SERPINA7, IFNGR1, SOD3, COL6A1, APOD, FADS3, GPRC5A, TSC1, STEAP4, SMAD4, MDM4,
EPS8, SPRR1A, SLC46A1, CLDN7, PPT1, PBLD, RGS8, SLCO1A2, TCEA3, GGPS1, RHBDF2, NBR1, KIF14, NPR2, ST8SIA2, P4HB, CTPS2, SGO2, WSB2, EIF4G3, RFTN1, LMO4, CYB5R1, AGTR1, HAAO,
MED13L, MSH3, TMOD1, PROSER3, DNAJC30, NFXL1, PSMB5, XRCC5, RPL6, CEBPG, NCF2, RTN4, ACOT2, GUSB, GPC2, GTF2H3, CHCHD2, ISY1, PHC2, ONECUT2, CDC42SE2, NTAN1, OGFOD1, EMC9, GPAA1,
HDHD2, HYI, PLCXD1, ING4, XRN2, PYROXD2, TGDS, RIPK1, GCHFR, PDHB, CACNA2D1, SYNE1, ACAA1, MAP3K7, DBF4, PTMS, UQCRC1, ERBB4, GZMB, ADORA1, NPM1, MT-CO1, MTCH2, CD24, TMTC2,
PFKP, POLE3, PTPRZ1, CSPG4, TNRC6A, CAPZB, CREB5, POLE2, MAP3K8, MYO1D, ARRDC4, RBM5, TUBB6, RNF43, EHD3, PEMT, MPDZ, FAIM, HLA-B, HSD17B6, PFKM, GRK5, QSOX1, CHPT1, CSNK2A2,
IL6R, IFITM3, ELAVL1, GM2A, SLC5A5, NR1D2, DAB2, UBD, FABP7, AGTR2, VASP, TRPV1, FBXO11, CTSF, ETFRF1, MAPKAPK5, UBTF, SPRED1, MAPK4, VNN3P, S100A16, ZBP1, TMEM53, GMDS, CTNND2,
UQCRB, GRIK2, RCN2, SRPRB, PIPOX, NEU2, NCF4, SLC26A1, FMNL2, TIMM23, MICAL1, PEX1, BRMS1, IQGAP3, SEC63, STOM, CSAD, AGR2, SHMT2, FGF10, FLNB, SLIT2, RPLP0, PPP1R3C, TRH,
ATP2B1, PTH2R, GCOM1, PRDM4, TTLL10, NR2E1, STAP1, ZFAND5, CEP20, TANGO2, RTCB, AMY2B, ABCC12, LPIN3, ADRA1B, TNFAIP6, CHI3L1, INCENP, CCT5, NIBAN1, CS, DCK, H19, PTPN12, DOCK8,
ABCB6, CHCHD10, KIF3A, TMED9, ARHGAP26, PCYT1A, EIF4EBP2, PALS2, SERPINF2, WFS1, CD163, TENT5C, ZMYND8, GTF2I, AQP4, PABIR2, ITSN2, CCDC50, IGKC, RDH16, PRPF18, ELMOD3, FNDC3A, SIN3A, PRSS16,
HPS1, PI4KB, SUCNR1, ABHD14A, SUSD4, AMY2A, TSPAN1, KCNN2, EIF4G1, BOK, RGS3, RAD51C, LXN, ASPA, KPNB1, RAD23B, RETSAT, GDA, SLC25A10, ILK, TNFRSF10A, ESR2, FAM111A, AQP8, ME3,
PELO, NPAS2, COL5A3, VIPR1, ACAD9, SLC28A2, FNTB, HDGF, TUBA8, BAIAP2, POLR1B, NDUFB2, EHD1, CISD1, LTBP4, ELOVL1, CDV3, TGFB3, CALM3, COX5A, LRP2, RHOC, CNN3, LAMC1, VTN,
PAK1, ZBTB20, BLM, ITGA5, OPRK1, CD40, DIAPH1, ABLIM2, WDR19, IGSF10, CPXM1, RABGEF1, DOCK7, SNED1, CYS1, TMED7, SYNM, NUFIP2, FBXO34, GRWD1, G6PC3, NDUFB7, TP53INP2, UGGT2, NRDC,
NXT1, APEX2, CLSTN2, NIBAN2, EXO5, RPL22L1, FOXL2, SEC61G, COX6B2, TMEM231, CEP131, TMEM106C, MYH1, TUBA1C, EFHD2, PKIB, SLC29A1, ARL4A, CHN2, IER5L, DDX6, BCAT2, PARP14, NME7, FUCA1,
AKAP13, MPST, KDELR2, ELF1, GLS, IFRD2, TAF9B, MYO5B, FAM13A, PCSK5, EPOR, ADORA3, ANG, ATP6V1A, C9, HSD3B2, NTRK2, ITGA6, ZFAND2A, ALDH6A1, SFPQ, IHH, SMC4, MX2, OXTR,
FOXA1, EIF2AK2, AMBP, CYP2S1, TAP2, PITPNC1, RFC2, CTSE, MAP7, F11, DACT2, STBD1, OMD, KIF4A, PGM2L1, CENPM, CAP2, H2BC4, SLC20A2, UPB1, PCLAF, ADAMTS9, OSBPL1A, NCALD, GAS2,
COX8A, USP1, FGF7, LTA, ADAM15, MOK, UBL3, PTPA, MFNG, LANCL1, FAM110C, DNAJA3, BET1, PLXNB1, XPNPEP2, ALPI, DYNLL1, H3-3B, TNFAIP8, RGN, KIF11, PRKAR2A, NCOA7, FANCC, DEK,
KRT13, ACVR2B, PIAS1, RCN1, VAMP2, NAB1, ST14, C1QC, MAPK7, CTU2, PTGIS, IGFBP7, EFEMP1, GAD2, ESRRA, SOX17, TKT, CST3, RAB1A, OSR1, HLA-G, FAM149A, MARK3, RICTOR, ERO1B,
SEH1L, ECE2, GREM2, CLN3, MYRIP, MDN1, PKN2, PIGP, SHISA5, PNRC2, OSBPL8, RNPS1, BPGM, SEPTIN8, ENPP5, SERTAD4, MTMR7, TIMM10, CELA2A, PTGR1, ELK1, BRIP1, MAP1B, LAMB3, YWHAG,
LRP5, MYCBP2, AUH, S100A13, POLD4, PNN, BRD2, AVPI1, ARHGAP29, ACAN, POLE, GALM, DYRK2, HMGN2, ZWILCH, CTNNAL1, SPINK1, GNL3, PLEC, TARS1, NTRK1, CLTB, BBX, DAP3, DECR2,
FBP1, SRD5A2, CCKBR, SFRP1, FOXP1, TNS1, PSMC4, TMPRSS2, GABRG2, CADPS2, NECTIN3, EDN2, NEK6, TMEM158, PGM3, ASCL1, MYL1, KITLG, PIGR, ATP6V1B2, ACP3, NUP58, C2, TFAM, ZCCHC24,
CDC42EP5, RASGRP2, APBB1IP, LAD1, MEIG1, SUMF1, RPL36, MED10, AP3D1, RIPOR2, NANOS1, LRRC8D, MAPRE3, SRR, HLA-DRA, C2CD2, ABCA8, TRIM32, GABBR1, CDCA2, OXA1L, AHCY, MRO, CA1, LRRC8E,
CAPSL, TRMT44, OCIAD2, ASAP1, GEMIN8, EMC8, NUDT12, PDE6A, MDP1, NEURL2, CNNM4, SULT1E1, EMP1, SLC1A1, CPEB2, HOPX, APOC2, PSEN2, DNAJA4, UBE2H, CCT7, H1-10, ADAMTS5, IFITM2, ESM1,
RNPEP, ARHGAP18, HJURP, XRCC1, HK2, SFRP2, TBXA2R, SMAD1, CLIC4, POLB, CD63, FBXO5, SRSF1, TNFRSF19, TOP1, HSPB2, PDE8A, GCSH, HSBP1, MLYCD, DEXI, EBPL, OLFML1, IRAG2, HSF2,
AGFG1, COPZ2, COPG1, MTHFS, PARM1, UBE2V2, PEX12, ACYP1, MTF2, NADK, TNFRSF12A, CD9, SMPD3, SLC4A2, PEBP1, SSR3, IL4R, GNA12, SLC7A8, RIGI, GALE, ACTR3, RPS6KA3, NRAS, PZP,
HHEX, CDC7, HTR3A, CSK, KCND2, TNFRSF11A, ADRA2A, TPM3, GSTM5, CPT1B, LPAR1, EIF3J, BOLA1, SH3GL1, OSMR, BRF1, RANGRF, PHF13, JPT1, EHMT2, SLC25A37, SERPINI1, ECM1, CLCA1, GGH,
SMO, UBE2N, CSE1L, MTHFD1L, GABRA4, NUDT7, LY86, ABL1, NACC2, AMMECR1, GAR1, WDR45, RCOR2, VIL1, TRIM27, CSTF2, SH3YL1, HAX1, PRKX, MASTL, SPHK2, GNG12, CPSF6, PCBD1, ROBO4,
FPR1, RPS18, LYSMD2, POLD2, ABHD11, DOK4, MCFD2, KLK3, GPER1, ATR, EZR, CDH17, SCNN1B, SIAH2, ADARB1, ACY1, SULF1, GULP1, ATP5F1D, APRT, FLNC, EI24, TOMM20, UBE2B, OXCT1,
PSIP1, LMO7, ARHGEF7, CD48, SEPHS2, RCAN2, FGFR2, OPRM1, SCD5, HTATIP2, SLC8A1, ADH1A, ZMAT3, IL3, UGT2B4, TCEAL9, PNPO, SKI, TMED3, CELSR1, GIT2, RASSF5, CDK14, HJV, WWC1,
NAGK, GYPC, SNAP29, HEXIM1, RALGAPA1, OSBPL3, FNBP4, TM6SF1, LRR1, LAP3, PLEK2, LAMTOR2, ALOX5, POLG2, TRAPPC6A, SYT9, CYP4X1, UPK3A, DTX3, STMN4, EVI2A, CYFIP1, USP12, SLC6A13, ADAM9,
ATP5PD, ARL15, MMD, TESK2, SVIL, NNMT, ERCC6L, GLRA1, XPO6, FXYD5, SET, RBM39, SLC22A4, DPYSL4, TCAIM, RNF7, KNSTRN, IMPDH2, SLC5A6, ATG2B, LIPE, IDO1, RER1, RABEP2, SPARCL1,
ID4, RPN2, CYP4F8, GBP1, IL6ST, FGFR3, HBP1, LRRC32, FBXW4, BIVM, HCN4, GCNT1, ABLIM3, RTN1, KIFC3, CD5L, EPRS1, IMPACT, KCNJ16, APLP1, NSFL1C, CTDSPL, STRBP, LPGAT1, SLC35B1,
WLS, RYBP, SEMA6D, SRSF6, HDHD3, RALGPS2, TLE3, ISOC1, STXBP6, TLR5, TIMM13, PGRMC2, HNF1B, PLEKHA2, PRPSAP1, HDAC4, MAPK11, ITGA7, ARNT2, SKAP2, RAPGEF4, MMP12, APOA5, COTL1, ITIH4,
FGL2, HMOX2, MAPK10, PARK7, HNRNPA2B1, RPS27, IFIH1, AK3, BMP1, TMT1A, PON3, FIGNL1, POLA2, TGFBR3, DNM1L, DDX17, ISG20L2, NKAIN1, AGAP3, GRIN3B, DHX16, NOP58, SLIT1, CYP26C1, FKBP9,
ALDH3A1, COQ5, OMA1, SLC5A11, ARHGEF19, RAB11FIP2, POP5, GRAMD1C, EIF5A, GUCY1A1, SOCS1, TK2, CPLX1, SLC30A2, BTC, ZCCHC7, NKX2-1, RPS27A, RPN1, RPL27, ADSS2, GAS2L3, ANAPC5, BCL2L13, WDR46,
PRKCSH, EIF4E2, RPRM, BAG4, FZD6, SCN3B, PPFIBP2, TMEM45A, RCN3, WAS, MYL6, CDR2, PNKD, CAMK1D, MFAP2, PHB2, HYAL1, FAABTP, AMPH, ELOVL7, H6PD, DSP, GNA13, SLC7A7, NLRP3,
TWIST1, MPG, LRG1, ARPC1B, PTPRK, DUSP8, TNNC1, STAT4, PHLDA3, KLHL24, PTGER3, RRAD, RCAN1, SPTAN1, AKR1B10, FABP5, RPL12, HAGH, WFDC1, FJX1, TRERF1, ABHD6, RHBDF1, SAR1A, BANF1,
PPP5C, ATOX1, SDC3, NPDC1, PFDN5, PLSCR4, RGL1, SLC39A7, CCRL2, SEPTIN4, PPP2R5C, TBL1X, ACP2, ST3GAL4, FRK, PACSIN2, KCND3, NEBL, FMOD, MAT2A, SHC1, CCR1, CALU, GCNT2, FCER1G,
NAT8, MKNK2, STK11, CCN3, CTF1, FZD7, GK, CRIP2, PER3, ALOX12, SPSB1, CLDN5, VEGFD, SLCO4A1, RPL23, STK39, HTRA2, CRCP, NLE1, SCUBE2, EXT2, BLTP3B, ABCB7, LMOD1, HDAC11,
NUFIP1, LY75, DMTN, MIR93, FAM120B, TBC1D2B, EPN3, NUDT21, GLB1L, DHX33, RAB26, NUDT6, ATXN2, ANAPC11, GATA5, TMPRSS3, BTBD3, CPA5, TMSB15B, SLC17A4, SMAP2, CLTC, NFKBIE, ETFB, LASP1,
SNRPD1, PPAN, DOCK9, IGSF1, PPP1R14B, WDR4, RNASET2, ACVR1, AQP5, SLC14A2, MR1, SAMHD1, SMARCE1, CD302, RBX1, LGALS9, COQ3, PNISR, DSG2, PDLIM4, NECTIN2, CUL4A, SMOC1, NEO1, RPS12,
MEG3, SMARCA5, PHLDB1, NDUFV1, DLST, RPL24, GIPC1, TSPO, OLR1, ALDH1A2, SORBS1, OPTN, NID1, HNMT, CXADR, DDB2, ALDH1L1, UBB, SGMS1, DNAJA2, TTC3, IVD, COL4A2, SLC22A12, LIPA,
DAP, ATP5MC1, MYH9, MAFB, DUSP4, CHRNA4, ACVR1B, SKA2, ELAC2, PHF20, SIAH1, CREG2, ARL2BP, DCAF5, ADAM2, PRPF3, GNPAT, SH2D3C, SETD7, CDK18, PLK2, ETNK2, SAV1, NAA10, UBE2Z,
LYVE1, GPR137C, MYBPC2, SMAP1, SLC26A5, TIMM22, COL4A4, OVGP1, CREB3L4, FKBP7, EEPD1, NPHS2, FAM20C, STK10, PPP2R1B, CSF3R, REV1, MXD3, EPN2, UQCRH, CLN8, WNT5B, TENM3, NMU, TUSC3,
RPLP1, DEGS1, NEAT1, ADAMTS4, GJA5, SAP18, MLLT3, TLE1, DAO, PANK1, RGS16, SLC6A2, LAMB1, YWHAQ, FZD2, TAGLN2, EMP3, UGT2B15, SLC13A3, KRT7, ANKRD12, APLN, MAP3K6, APOC3, CD80,
WIF1, INSL3, SH3GLB1, CCAR1, SMAD5, MFN2, DLG4, WDR26, TCF7, CCDC80, SRI, TP53I3, NMI, GNA14, KRT4, AMACR, BNIP2, RAB11A, DTX4, HNRNPH1, BSG, ATP1B3, NME2, STS, HES1,
SLC39A2, ZNF552, SLC22A13, WT1, GATA6, COX18, PTGR2, APOF, GNG3, POGLUT2, RPP25, TERF1, FLII, SLC22A15, RNASEH1, AMY1A, PNLIPRP2, HAND2, SH3GLB2, RESP18, UBL5, PPDPF, PAFAH1B2, HAUS7, MYOM2,
NPRL3, NOL6, REPS1, BICC1, RTN3, TRIP4, RELL1, RTCA, PEX5, IFT27, POLR2E, GPRASP3, USP4, ERCC1, ANP32A, CDH13, CAST, TRAF6, ADH7, PTN, ATRX, DMD, MACROD1, G3BP1, QPCT,
LHX2, PPID, EPHA4, POLR3K, KPNA3, TRIM28, ABHD3, JAM2, IRX3, MYO10, SMURF2, FCGRT, TPBG, NDST1, PGAM2, EPS8L2, SERPINA10, RNF13, GPATCH4, GNMT, RETN, HTR1B, MYCN, GATM, HEXB,
GABRA2, HOXA1, DST, BAMBI, PLS3, CCT2, CRYZ, TERT, EPB41L2, CPPED1, ASIC3, ITGA8, COL14A1, UOX, PSMD11, CDK2AP2, RRP9, IGSF3, PCM1, COMP, CBX7, ABTB2, AMIGO2, CERS6, CERS4,
EXOSC8, PAQR7, GLRX, ANXA9, EFEMP2, UROD, SLFN5, CLEC2D, RIOK2, DCTPP1, SLC44A2, HMGN1, PARP12, TDRD7, TEC, SERPINA12, CLTRN, RBM14, P3H3, TMEM14C, NDUFS3, NDUFS8, E2F5, COX7A1, EPM2AIP1,
ARHGAP5, ANKHD1, LACTB2, BCKDHA, PACSIN3, DAD1, CNTN1, FRMD4B, SH3BP5, KIF5B, TMLHE, SEC62, FECH, TXNL1, BCL2L2, ANXA6, AHSG, RRM2B, VCP, PNRC1, SSTR2, SIK1, LAMA3, SPRY2, SULT1B1,
MYB, CDK3, DNAJB12, MIR503, DPYD, RACK1, FUS, CIDEC, PAFAH1B1, JUP, HSD17B10, GRM1, ITIH3, KIF20B, SDR9C7, E2F2, NELFCD, HCP5, TIA1, XRCC4, BEX3, NFATC4, BAG2, ITPKA, PMS1,
CDC27, ITIH2, KDM5B, POC5, SFXN2, DCBLD2, PCYOX1, TGOLN2, LRBA, DEFB1, NNAT, SF3B1, GIPC2, EREG, MYL9, BCHE, FANCB, FRAT1, PUM1, EIF1AY, FPR2, ERGIC2, PXYLP1, B4GALNT1, DYNC2LI1,
KCNK3, MANSC1, MECR, KCTD3, KLHL29, ACAD8, DERL2, MRPL24, RASSF7, RRP12, LARP4, TRAF3IP2, SIRT5, CLCC1, RCHY1, SMARCAL1, ATP11C, PLEKHG3, GGCT, SF3B3, SNRPE, MRPL2, HOXC6, CNOT7, PCMTD2,
AIMP2, SLC8B1, GATD3
